# Schwann cell development

Organism: Danio rerio
Source: Gene Ontology annotations
Aspect: biological process
Evidence codes: IMP mutant phenotype

The process aimed at the progression of a Schwann cell over time, from initial commitment of the cell to a specific fate, to the fully functional differentiated cell. Schwann cells are found in the peripheral nervous system, where they insulate neurons and axons, and regulate the environment in which neurons function.

Genes annotated directly (5):
- erbb3b (erb-b2 receptor tyrosine kinase 3b): acts upstream of or within, IMP PMID:16875686
- gle1 (GLE1 RNA export mediator): involved in, IMP PMID:26921650
- nkx2.2a (NK2 homeobox 2a): acts upstream of or within, IMP PMID:18176560
- nsfa (N-ethylmaleimide-sensitive factor a): acts upstream of or within, IMP PMID:16875686
- ypel3 (yippee-like 3): acts upstream of or within, IMP PMID:32544203

Further genes annotated to more specific terms (9):
il7r, adgrg6, adgrg1, adcy6a, adcy6b, dock1, lama2, pard3ab, chd7

Identifier: GO:0014044
Parent terms: is a glial cell development; part of Schwann cell differentiation
Child terms with annotated genes: myelination in peripheral nervous system (9)
